Nov
Mus musculus, miEAA, miRTarBase mature

microRNAs (2):
- mmu-miR-421-3p
- mmu-miR-301b-3p
